Organism: Homo sapiens
Source: Rat Genome Database disease ontology annotations
Evidence codes: EXP inferred from experiment; ISO sequence orthology

Genes annotated directly (5):
- APOE (apolipoprotein E): EXP from CTD PMID:16891999
- GPX1 (glutathione peroxidase 1): ISO PMID:18758054
- GPX3 (glutathione peroxidase 3): ISO PMID:25975991
- ICAM1 (intercellular adhesion molecule 1): ISO PMID:20508868
- NQO1 (NAD(P)H quinone dehydrogenase 1): treatment, ISO PMID:28498799

Further genes annotated to more specific terms (3):
CTSB, JUN, S100B

Disease: Mercury Poisoning
Poisoning that results from chronic or acute ingestion, injection, inhalation, or skin absorption of MERCURY or MERCURY COMPOUNDS.
Identifier: DOID:9003709
Synonyms: Mercury Poisonings
Parent terms: is a Poisoning
Child terms with annotated genes: Mercury Poisoning, Nervous System (3)
